# ZGPAT (zinc finger CCCH-type and G-patch domain containing)

Organism: Homo sapiens
Source: ChEA3 tissue library, fibroblast
Content: genes co-expressed with the factor in samples of this tissue

Co-expressed genes (300):
RTL1, H2BP1, ADRM1, PRB1, CYP2A13, KRTAP15-1, RP11-431K24.2, ETF1P3, IL6STP1, ANKRD33, PXT1, CYP2D6, ZNF787, RBM42, RP11-700P18.1, EIF3G, VDAC1P11, SPPL2B, CDC37, DDX41, NEURL2, TP53I13, WDR74, MTCH1, ARL6IP4,
RHOT2, STUB1, HSPBP1, MAD1L1, AC007041.2, PPP4C, SART1, LSM14B, RABGGTB, HGS, CEP131, ZNF750, RP11-570P14.1, CTB-50L17.10, COPE, HMG20B, OGFR, PPAN, WDR24, PIN1, KCTD5, FAAP100, EIF4A2P4, MAP2K2, CDC34,
ARFGAP1, CBX8, CCDC124, KEAP1, GPS1, PTOV1, SNRNP70, DOHH, ZBTB45P1, RP4-583P15.15, SPIN2A, TNIP2, TRMT1, ZNHIT2, DEDD2, TSSC4, GMEB2, PHB2, ISOC2, UBALD1, MYO1H, NUBP2, MRPL12, RPN1, TRABD,
SGTA, AAMP, KLC2, EIF4A1, MAF1, ABCF3, SPNS1, ENTPD6, FTH1P2, ZNF324B, AURKAP1, ZNF205, MAGED4, EHD1, RING1, IMPDH1, SLX9, TMED1, DAPK3, RTEL1, RP11-82H13.2, SDF4, ARHGEF1, FAM81A, WDR18,
TPD52L2, MRPL28, UCKL1, MYO3B, CORO1B, SRP68, SUGP1, SMARCB1, E4F1, TWF2, PAF1, AC069368.3, ARMC6, SCAND1, SMARCE1P2, TBL3, GGT7, WDR46, FASTK, CHMP1A, COPG1, LMAN2, SLC75A1, RCC1L, NR1H2,
DDX49, IRF7, ZNF784, RP11-69M1.4, SLX1A, PUF60, DDX39B, MAEA, RUVBL2, TMED9, RBKS, CLASRP, MAP1LC3A, PFKL, SGSM3, CTBP1, TNFRSF12A, SNRPB, SF3A2, DCAF15, MRPS34, PRPF31, CHLSN, FADD, RNF31,
UBTD1, TRPC4AP, ALKBH6, PPP1CA, ZNF282, DRAP1, MUS81, RBM14, ZNF653, RANBP1, SCYL1, USP11, SIRT6, HSPD1P2, SDHA, PSMD3, PPP1R16A, MSI2, PROX2, UBE2SP1, USP5, EIF5A, MZT2B, CCDC106, FARSA,
PFN1, KCTD2, STARD3, AXDND1, ATAD3A, SPSB3, GFER, MED16, GAPDHP47, CAPN1, TOP3B, ARF5, GIPC1, ROBO3, EGLN2, FRMD8, SLC52A2, ALYREF, ACAD9, H1-10, HSF1, TMEM259, TAF6L, MRPL38, AKAP8L,
DEXI, MBOAT2, SHARPIN, EIF3B, FAM3A, XAB2, APMAP, CD2BP2, FPGS, ATG4B, PIM3, POLR2I, CTD-3092A11.1, PDLIM7, LMNB2, MYDGF, HSD17B10, YJU2, PRPF6, CYC1, RPL21P104, BSG, TMUB1, TELO2, LEMD2,
TYK2, CENPB, BABAM1, TRIR, INO80E, SLC39A13, H2BC12, TBCB, SNAPC2, PRMT1, SNHG33, HSPD1P1, ATP13A1, SEPHS1P4, TRIP6, LONP1, TSPAN4, DDRGK1, STRN4, H2BC5, RALY, ESRRA, TMSB10, IL17RC, DHX16,
PRCC, RIC8A, LRRC45, MTND4P6, CTU2, LMF2, TMEM115, TUBB6, OGDH, B4GAT1, RP1-34B20.21, CLEC11A, CTDP1, PPP5C, STPG3, PES1, FBXW5, SLC39A3, PYCR1, PSMC3, ATP8B5P, H2AC11, ABTB1, HOMER3, ECSIT,
C1QL4, CTD-2528L19.4, HYAL2, E2F4, ZSCAN23, DNM2, CHCHD2, RPUSD1, TSR3, EIF6, H2AC6, KAT5, SNHG32, GAK, DDOST, ARRDC1, MAP7D1, ZMYND8, PKN1, RBMX, RP3-522P13.1, U2AF2, ARMC5, STK11, TAOK2
